Organism: Mus musculus
Source: MSigDB 2026.2.Mm, GO molecular function

Members (21):
Akr1b1, Akr1b10, Akr1b7, Akr1b8, Akr1c12, Akr1c13, Akr1c14, Akr1c18, Akr1c19, Akr1c20, Akr1c21, Akr1c6, Akr1cl, Aldh1a1, Aldh1a2, Aldh1a3, Aldh1b1, Aldh2, Aldh8a1, Dhrs4, Hsd17b13

Set: GOMF_RETINAL_DEHYDROGENASE_NADPLUS_ACTIVITY
retinal dehydrogenase (NAD+) activity
Exact source: GO:0001758
